microRNA set: ZBTB17
Species: Homo sapiens
Database: miEAA, miRTarBase mature

microRNAs (1):
- hsa-miR-544a
